Organism: Homo sapiens
Source: Harmonizome dataset SynGO Synaptic Gene Annotations
Set type: biological term
Association: gene-biological terms associations from curated gene annotations
Measurement: association by literature curation

Genes (70):
MRPS12, RPL10, RPL10A, RPL11, RPL12, RPL13, RPL13A, RPL14, RPL15, RPL17, RPL18, RPL21, RPL22, RPL23, RPL23A, RPL24, RPL26, RPL27, RPL27A, RPL28, RPL29, RPL30, RPL31, RPL32, RPL34,
RPL35, RPL35A, RPL36, RPL36AL, RPL37, RPL37A, RPL38, RPL4, RPL5, RPL6, RPL7, RPL7AP10, RPL8, RPL9, RPLP0, RPLP1, RPLP2, RPS10, RPS11, RPS13, RPS14, RPS15, RPS15A, RPS16, RPS17,
RPS18, RPS19, RPS2, RPS20, RPS21, RPS23, RPS24, RPS26, RPS27, RPS27A, RPS28, RPS3, RPS3A, RPS5, RPS6, RPS7, RPS8, RPS9, RPSA, UBA52

Gene list: postsynaptic ribosome
